Organism: Saccharomyces cerevisiae S288C
Source: Saccharomyces Genome Database phenotype annotations

Genes whose perturbation gives this phenotype (2):
- CTF4 (chromatin-binding protein CTF4): reduction of function, classical genetics, restrictive temperature (38°C), defective in S phase entry PMID:20381454
- LAS1 (rRNA-processing protein LAS1): repressible, classical genetics, LAS1 under control of tetracycline-regulated promoter PMID:23175604

Phenotype: cell cycle progression through the G1/S phase transition: decreased
Progression of cells from G1 phase to S phase of the mitotic cell cycle.
